Phosphodiesterase 4C (PDE4C)
Therapeutic Target Database, patented-recorded target

Gene: PDE4C
Synonyms: cAMP-specific 3',5'-cyclic phosphodiesterase 4C; PDE21; DPDE1
Class: Phosphoric diester hydrolase
EC number: EC 3.1.4.53
Function: Hydrolyzes the second messenger cAMP, which is a key regulator of many important physiological processes.

Drugs by highest clinical status
Patented: ZINC584606052 (inhibitor); US10077269, Example 6 (inhibitor); CS-W011402 (inhibitor)
Investigative: RS-25344 (inhibitor)
